Organism: Mus musculus
Source: miEAA, miRTarBase mature

microRNAs (1):
mmu-miR-17-5p

microRNA set: Serpinb9
